# cyanate hydratase activity

Organism: Aspergillus nidulans FGSC A4
Source: Gene Ontology annotations
Aspect: molecular function
Evidence codes: IBA biological aspect of ancestor; IEA electronic annotation

Catalysis of the reaction: cyanate + hydrogencarbonate + 3 H+ = NH4+ + 2 CO2.

Genes annotated directly (1):
- cyn1 (putative cyanate hydratase): enables, IBA; IEA

Identifier: GO:0008824
Synonyms: cyanase activity; cyanate lyase activity
Parent terms: is a hydro-lyase activity
